Organism: Saccharomyces cerevisiae S288C
Source: Saccharomyces Genome Database phenotype annotations

Genes whose perturbation gives this phenotype (4):
- VPS52 (Vps52p): null, classical genetics, decrease in the uptake of fluorescently labeled PE relative to wt PMID:22177957
- VPS53 (Vps53p): null, classical genetics, decrease in the uptake of fluorescently labeled PE relative to wt PMID:22177957
- VPS51 (Vps51p): null, classical genetics, 40% decrease in the uptake of fluorescently labeled PE relative to wt PMID:22177957
- VPS54 (Vps54p): null, classical genetics, decrease in the uptake of fluorescently labeled PE relative to wt PMID:22177957

Phenotype: small molecule transport: decreased (phosphatidylethanolamine)
Parent terms: is a small molecule transport: decreased
